abnormality of vision evoked potentials
Homo sapiens, Harmonizome dataset HPO Gene-Disease Associations

An anomaly of visually evoked potentials (VEP), which are electrical potentials, initiated by brief visual stimuli, which are recorded from the scalp overlying the visual cortex. (Human Phenotype Ontology, HP_0000649)

Link: http://compbio.charite.de/hpoweb/showterm?id=HP:0000649
Set type: phenotype
Association: gene-phenotype associations by mapping disease genes to disease phenotypes
Measurement: association by data aggregation

Genes (42):
ACOX1 POLG RAB18 MT-ND5 OPA1 PLA2G6 MT-CO2 MT-ND1 MT-CO1 RAB3GAP1 MT-TS2 ELOVL4 MT-TW CLCN7 SNX10 MT-TH AAAS MT-TF MT-TL1 MFN2 MT-ND6 RAB3GAP2 MT-ND4 ASPA ERCC6
GALC POMGNT1 NDRG1 ERCC8 TCIRG1 TTPA TBC1D20 MT-TS1 MT-CO3 SLC25A22 SUCLA2 FXN NOTCH3 TYR WFS1 MT-TQ TNFSF11
